Organism: Homo sapiens
Source: CellMarker 2.0
Tissue: Skin
Condition: Cutaneous Squamous Cell Carcinoma

Marker genes (2):
- CD3E (CD3 epsilon subunit of T-cell receptor complex): experiment (PMID 34183355)
- Klrb1c: experiment (PMID 34183355)

Cell type: T cell, Skin, Cutaneous Squamous Cell Carcinoma
Cell Ontology: CL:0000084
Papers: The CD200-CD200R Axis Promotes Squamous Cell Carcinoma Metastasis via Regulation of Cathepsin K. Cancer research 2021 (PMID 34183355)
